Disease: nemaline myopathy 7
Species: Danio rerio
Database: Alliance of Genome Resources disease annotations
Description: A nemaline myopathy characterized by very early onset of hypotonia and delayed motor development that has material basis in homozygous mutation in the CFL2 gene on chromosome 14q13.
Identifier: DOID:0110934
Synonyms: NEM7; nemaline myopathy 7, autosomal recessive
Parent terms: is a autosomal recessive disease; is a nemaline myopathy
Evidence codes: IEA electronic annotation

Associated genes (4):
- cfl2 (cofilin 2 (muscle)): implicated via orthology, IEA based on CFL2 (Hsa), tsr (Dme)
- cfl1l (cofilin 1 (non-muscle), like): implicated via orthology, IEA based on tsr (Dme)
- ctns (cystinosin, lysosomal cystine transporter): implicated via orthology, IEA based on ERS1 (Sce)
- cfl1 (cofilin 1): implicated via orthology, IEA based on tsr (Dme)
